# protein methyltransferase activity

Organism: Macaca mulatta
Source: Gene Ontology annotations
Aspect: molecular function
Evidence codes: IBA biological aspect of ancestor; IEA electronic annotation

Catalysis of the transfer of a methyl group (CH3-) to a protein.

Genes annotated directly (3):
- METTL21C (methyltransferase 21C, AARS1 lysine): enables, IBA
- HEMK2 (HemK methyltransferase 2, ETF1 glutamine and histone H4 lysine): enables, IBA; IEA
- METTL22 (methyltransferase 22, Kin17 lysine): enables, IBA; IEA

Genes annotated directly: enables, IEA (11):
- SIRT7 (sirtuin 7)
- HEMK1 (HemK methyltransferase family member 1)
- PRMT9 (protein arginine methyltransferase 9)
- SETD3 (SET domain containing 3, actin N3(tau)-histidine methyltransferase)
- PRMT1 (protein arginine methyltransferase 1)
- VCPKMT (valosin containing protein lysine methyltransferase)
- NTMT1 (N-terminal Xaa-Pro-Lys N-methyltransferase 1)
- TSLIG3B (tRNA splicing ligase complex subunit 3B)
- TRMT112 (tRNA methyltransferase activator subunit 11-2)
- CARM1 (coactivator associated arginine methyltransferase 1)
- PRMT7 (protein arginine methyltransferase 7)

Further genes annotated to more specific terms (79):
A0A1D5RB22, A0A5F8AD37, ANTKMT, ASH1L, ATPSCKMT, CAMKMT, CARNMT1, CSKMT, DCPH1, DNMT3A, DOT1L, DPH5, EEF1AKMT1, EEF1AKMT2, EEF1AKMT3, EEF2KMT, EHMT1, EHMT2, ETFBKMT, EZH1, EZH2, F7BNB2, FBL, FBLL1, FBXO11,
ICMT, JARID2, KDM6B, KMT2A, KMT2B, KMT2C, KMT2D, KMT5A, KMT5B, KMT5C, LCMT1, METTL13, METTL18, METTL21A, METTL23, METTL9, MGMT, NDUFAF7, NSD1, NSD2, NSD3, NTMT2, PCMT1, PCMTD1, PCMTD2,
PRDM16, PRDM2, PRDM6, PRDM8, PRDM9, PRMT2, PRMT3, PRMT5, PRMT6, PRMT8, SETBP1, SETD1A, SETD1B, SETD2, SETD4, SETD5, SETD6, SETD7, SETDB1, SETDB2, SETMAR, SMYD1, SMYD2, SMYD3, SMYD4,
SMYD5, SUV39H1, SUV39H2, TP53BP1

Identifier: GO:0008276
Synonyms: protein methylase activity
Parent terms: is a methyltransferase activity; is a catalytic activity, acting on a protein
Child terms with annotated genes: methylated-DNA-[protein]-cysteine S-methyltransferase activity (1); protein-arginine N-methyltransferase activity (13); protein-lysine N-methyltransferase activity (57); protein-L-histidine N-tele-methyltransferase activity (2); protein-glutamine N-methyltransferase activity (4); histone methyltransferase activity (56); protein carboxyl O-methyltransferase activity (8); N-terminal protein N-methyltransferase activity (2); protein-cysteine methyltransferase activity (2); protein-L-histidine N-pros-methyltransferase activity (2); diphthine methyl ester synthase activity (1)
